cellular stress response to acid chemical
Macaca mulatta, Gene Ontology annotations

Any process that results in a change in state or activity of a cell (in terms of movement, secretion, enzyme production, gene expression, etc.) as a result of a disturbance in cellular homeostasis caused by the chemical structure of the anion portion of a dissociated acid (rather than the acid acting as a proton donor). The acid chemical may be in gaseous, liquid or solid form.

Identifier: GO:0097533
Parent terms: is a stress response to acid chemical; part of cellular response to stress; part of cellular response to acid chemical
Aspect: biological process
Evidence codes: IEA electronic annotation

Genes annotated directly (2):
- KLF2 (KLF transcription factor 2): involved in, IEA
- VEGFA (vascular endothelial growth factor A): involved in, IEA
